Gene set: HCC15
Species: Homo sapiens
Database: Harmonizome dataset CCLE Cell Line Gene Mutation Profiles
Set type: cell line
Association: gene-cell line associations by mutation of gene in cell line
Measurement: gene mutation by hybrid capture sequencing

Genes (132):
- NPRL2 (NPR2 like, GATOR1 complex subunit)
- FBN2 (fibrillin 2)
- PNCK (pregnancy up-regulated nonubiquitous CaM kinase)
- STK31 (serine/threonine kinase 31)
- MMP8 (matrix metallopeptidase 8)
- SKIL (SKI like proto-oncogene)
- NFKB2 (nuclear factor kappa B subunit 2)
- FSCB (fibrous sheath CABYR binding protein)
- KLK3 (kallikrein related peptidase 3)
- TTN (titin)
- TSC2 (TSC complex subunit 2)
- EPHA6 (EPH receptor A6)
- DYRK1A (dual specificity tyrosine phosphorylation regulated kinase 1A)
- MYH10 (myosin heavy chain 10)
- PRKDC (protein kinase, DNA-activated, catalytic subunit)
- PDGFRA (platelet derived growth factor receptor alpha)
- PRKD2 (protein kinase D2)
- PASK (PAS domain containing serine/threonine kinase)
- RAG1 (recombination activating 1)
- MKRN3 (makorin ring finger protein 3)
- MCM3AP-AS1 (MCM3AP antisense RNA 1)
- BRDT (bromodomain testis associated)
- CDK11B (cyclin dependent kinase 11B)
- SP110 (SP110 nuclear body protein)
- KTN1 (kinectin 1)
- CHD1 (chromodomain helicase DNA binding protein 1)
- MYH11 (myosin heavy chain 11)
- RB1 (RB transcriptional corepressor 1)
- ALPK1 (alpha kinase 1)
- ITPR2 (inositol 1,4,5-trisphosphate receptor type 2)
- ARFGEF1 (ARF guanine nucleotide exchange factor 1)
- RIPK1 (receptor interacting serine/threonine kinase 1)
- MGA (MAX dimerization protein MGA)
- PDZRN4 (PDZ domain containing ring finger 4)
- GRIA3 (glutamate ionotropic receptor AMPA type subunit 3)
- RECQL4 (RecQ like helicase 4)
- EP300 (EP300 lysine acetyltransferase)
- OBSCN (obscurin, cytoskeletal calmodulin and titin-interacting RhoGEF)
- VEGFC (vascular endothelial growth factor C)
- TEC (tec protein tyrosine kinase)
- NCAM1 (neural cell adhesion molecule 1)
- NFATC1 (nuclear factor of activated T cells 1)
- PXDN (peroxidasin)
- PAX3 (paired box 3)
- DNAH8 (dynein axonemal heavy chain 8)
- BMP2K (BMP2 inducible kinase)
- GH1 (growth hormone 1)
- ILK (integrin linked kinase)
- ADAMTSL3 (ADAMTS like 3)
- ALPK3 (alpha kinase 3)
- ADGRG4 (adhesion G protein-coupled receptor G4)
- KAT6B (lysine acetyltransferase 6B)
- TP53 (tumor protein p53)
- ADAM28 (ADAM metallopeptidase domain 28)
- HOXD11 (homeobox D11)
- STK10 (serine/threonine kinase 10)
- MAML2 (mastermind like transcriptional coactivator 2)
- NOTCH4 (notch receptor 4)
- MMP20 (matrix metallopeptidase 20)
- PCDH15 (protocadherin related 15)
- TNRC6B (trinucleotide repeat containing adaptor 6B)
- CTNNB1 (catenin beta 1)
- AKAP9 (A-kinase anchoring protein 9)
- LRP1B (LDL receptor related protein 1B)
- ITGAV (integrin subunit alpha V)
- GPR141 (G protein-coupled receptor 141)
- APC (APC regulator of Wnt signaling pathway)
- AAK1 (AP2 associated kinase 1)
- SULF2 (sulfatase 2)
- ARHGEF12 (Rho guanine nucleotide exchange factor 12)
- PDE4DIP (phosphodiesterase 4D interacting protein)
- PAX5 (paired box 5)
- EHBP1 (EH domain binding protein 1)
- ALPK2 (alpha kinase 2)
- MET (MET proto-oncogene, receptor tyrosine kinase)
- COL3A1 (collagen type III alpha 1 chain)
- NRAS (NRAS proto-oncogene, GTPase)
- UBE3B (ubiquitin protein ligase E3B)
- TCF21 (transcription factor 21)
- RIMS2 (regulating synaptic membrane exocytosis 2)
- FLI1 (Fli-1 proto-oncogene, ETS transcription factor)
- NPAP1 (nuclear pore associated protein 1)
- AKAP6 (A-kinase anchoring protein 6)
- ACVR2B (activin A receptor type 2B)
- PREX2 (phosphatidylinositol-3,4,5-trisphosphate dependent Rac exchange factor 2)
- TMEM123 (transmembrane protein 123)
- CSMD3 (CUB and Sushi multiple domains 3)
- ARHGDIB (Rho GDP dissociation inhibitor beta)
- PAPPA (pappalysin 1)
- TG (thyroglobulin)
- CDC25C (cell division cycle 25C)
- ROBO2 (roundabout guidance receptor 2)
- NCOA3 (nuclear receptor coactivator 3)
- ASPSCR1 (ASPSCR1 tether for SLC2A4, UBX domain containing)
- KNL1 (kinetochore scaffold 1)
- RUNX1T1 (RUNX1 partner transcriptional co-repressor 1)
- ETV1 (ETS variant transcription factor 1)
- ADAMTS2 (ADAM metallopeptidase with thrombospondin type 1 motif 2)
- ADGRB3 (adhesion G protein-coupled receptor B3)
- FCRL4 (Fc receptor like 4)
- MAP3K1 (mitogen-activated protein kinase kinase kinase 1)
- PIK3C2G (phosphatidylinositol-4-phosphate 3-kinase catalytic subunit type 2 gamma)
- KLK7 (kallikrein related peptidase 7)
- CYLD (CYLD lysine 63 deubiquitinase)
- PEAK1 (pseudopodium enriched atypical kinase 1)
- GRIN2A (glutamate ionotropic receptor NMDA type subunit 2A)
- MAST4 (microtubule associated serine/threonine kinase family member 4)
- PRDM16 (PR/SET domain 16)
- GUCY2C (guanylate cyclase 2C)
- TLK1 (tousled like kinase 1)
- TRPS1 (transcriptional repressor GATA binding 1)
- CDKL4 (cyclin dependent kinase like 4)
- TRIM33 (tripartite motif containing 33)
- BCL11B (BCL11 transcription factor B)
- CNTN6 (contactin 6)
- SOS1 (SOS Ras/Rac guanine nucleotide exchange factor 1)
- BIRC6 (baculoviral IAP repeat containing 6)
- VPS13B (vacuolar protein sorting 13 homolog B)
- TSSK2 (testis specific serine kinase 2)
- ERBB4 (erb-b2 receptor tyrosine kinase 4)
- SMG1 (SMG1 nonsense mediated mRNA decay associated PI3K related kinase)
- BCL3 (BCL3 transcription coactivator)
- NR1H2 (nuclear receptor subfamily 1 group H member 2)
- MYO18B (myosin XVIIIB)
- CLTCL1 (clathrin heavy chain like 1)
- ASTN1 (astrotactin 1)
- NLRP3 (NLR family pyrin domain containing 3)
- TRIP11 (thyroid hormone receptor interactor 11)
- NR3C1 (nuclear receptor subfamily 3 group C member 1)
- HBD (hemoglobin subunit delta)
- AKAP12 (A-kinase anchoring protein 12)
- SEPTIN3 (septin 3)
